# Pulmonary Fibrosis and/or Bone Marrow Failure Syndrome, Telomere-Related, 9

Organism: Rattus norvegicus
Source: Rat Genome Database disease ontology annotations
Evidence codes: ISO sequence orthology

An autosomal dominant short telomere syndrome characterized by the development of pulmonary fibrosis or hematologic abnormalities, including leukopenia and leukemia, in adulthood. Caused by heterozygous mutation in the NOP10 gene on chromosome 15q14.

Genes annotated directly (1):
- Nop10 (NOP10 ribonucleoprotein): ISO from ClinVar; ISO from OMIM

Identifier: DOID:9008756
Synonyms: PFBMFT9
Parent terms: is a Pulmonary Fibrosis and/or Bone Marrow Failure Syndrome, Telomere-Related
